phosphatidylethanolamine N-methyltransferase activity
Macaca mulatta, Gene Ontology annotations

Catalysis of the reaction: S-adenosyl-L-methionine + phosphatidylethanolamine = S-adenosyl-L-homocysteine + H+ + phosphatidyl-N-methylethanolamine.

Identifier: GO:0004608
Parent terms: is a N-methyltransferase activity; is a S-adenosylmethionine-dependent methyltransferase activity
Aspect: molecular function
Evidence codes: IEA electronic annotation

Genes annotated directly (1):
- PEMT (phosphatidylethanolamine N-methyltransferase): enables, IEA
